GO term: phosphatidylinositol phosphate 4-phosphatase activity
Species: Drosophila melanogaster
Database: Gene Ontology annotations
Description: Catalysis of the removal of the 4-phosphate group of a phosphatidylinositol phosphate.
Identifier: GO:0034596
Synonyms: phosphoinositide 4-phosphatase activity; PI(4)P-phosphatase activity; PI4P-phosphatase activity; PtdIns4P-phosphatase activity
Parent terms: is a phosphatidylinositol phosphate phosphatase activity
Child terms with annotated genes: phosphatidylinositol-3,4-bisphosphate 4-phosphatase activity (1); phosphatidylinositol-4,5-bisphosphate 4-phosphatase activity (1); phosphatidylinositol-4-phosphate phosphatase activity (3)
Aspect: molecular function
Evidence codes: IEA electronic annotation

Genes annotated directly (2):
- Sac1 (Sac1 phosphatase): enables, IEA
- sp3 (spermathreecae): enables, IEA

Further genes annotated to more specific terms (3):
- CG42271 (uncharacterized protein)
- CG6707 (uncharacterized protein)
- Synj (Synaptojanin)
